microRNA set: positive regulation of establishment of protein localization
Species: Homo sapiens
Database: miEAA, miRPathDB GO Biological process mature

microRNAs (26):
hsa-miR-199a-5p, hsa-miR-126-3p, hsa-miR-29a-3p, hsa-miR-451a, hsa-miR-34a-5p, hsa-miR-203a-3p, hsa-miR-146a-5p, hsa-miR-625-3p, hsa-miR-9-5p, hsa-miR-9-3p, hsa-miR-1-3p, hsa-miR-21-5p, hsa-miR-223-3p, hsa-miR-26a-5p, hsa-miR-186-5p, hsa-miR-30a-5p, hsa-miR-33a-5p, hsa-miR-29b-3p, hsa-miR-143-3p, hsa-miR-877-3p, hsa-miR-125a-5p, hsa-miR-27a-3p, hsa-miR-135a-5p, hsa-miR-205-5p, hsa-miR-200a-3p,
hsa-miR-22-3p
